Fetal Development-L2-Eye-Astrocytes
Homo sapiens, Enrichr library Azimuth 2023

Set type: marker genes of a cell type
Resource: https://azimuth.hubmapconsortium.org/

Genes (9):
- LINC02231 (long independently transcribed non-coding RNA 2231)
- PAX8 (paired box 8)
- ADAMTS18 (ADAM metallopeptidase with thrombospondin type 1 motif 18)
- RP11-776H12.1
- CPM (carboxypeptidase M)
- PAX5 (paired box 5)
- CLEC18B (C-type lectin domain family 18 member B)
- SLC1A3 (solute carrier family 1 member 3)
- RP11-133F8.2
